phosphatidylinositol-4,5-bisphosphate 4-phosphatase activity
Canis lupus familiaris, Gene Ontology annotations

Catalysis of the reaction: 1-phosphatidyl-1D-myo-inositol 4,5-bisphosphate + H2O = 1-phosphatidyl-1D-myo-inositol 3-phosphate + phosphate.

Identifier: GO:0034597
Synonyms: 1-phosphatidyl-1D-myo-inositol-4,5-bisphosphate 4-phosphohydrolase activity; phosphatidyl-myo-inositol-4,5-bisphosphate 4-phosphohydrolase activity
Parent terms: is a phosphatidylinositol phosphate 4-phosphatase activity; is a phosphatidylinositol-4,5-bisphosphate phosphatase activity
Aspect: molecular function
Evidence codes: IBA biological aspect of ancestor; IEA electronic annotation

Genes annotated directly (2):
- PIP4P2 (phosphatidylinositol-4,5-bisphosphate 4-phosphatase 2): enables, IEA; IBA
- PIP4P1 (phosphatidylinositol-4,5-bisphosphate 4-phosphatase 1): enables, IEA; IBA
